Disease: corpus callosum, agenesis of, with impaired intellectual development, ocular coloboma, and micrognathia
Species: Homo sapiens
Database: GenCC gene-disease validity submissions
Identifier: MONDO:0010333

Genes (1):
- IGBP1 (immunoglobulin binding protein 1): limited (autosomal dominant, Ambry Genetics); limited (unknown, Labcorp Genetics (formerly Invitae)) PMID:14556245 PMID:28135719; supportive (x-linked, Orphanet) PMID:14556245; limited (x-linked, G2P) PMID:23871722; 1 more

Shown not to apply (1):
- IGBP1 : disputed evidence (x-linked, ClinGen) PMID:11371618 PMID:14556245
